Organism: Canis lupus familiaris
Source: Gene Ontology annotations
Aspect: molecular function
Evidence codes: IBA biological aspect of ancestor; IEA electronic annotation; ISS sequence or structural similarity

Genes annotated directly (10):
- ANAPC10 (anaphase promoting complex subunit 10): contributes to, IBA
- ASB1 (ankyrin repeat and SOCS box containing 1): contributes to, IEA
- ASB12 (ankyrin repeat and SOCS box containing 12): contributes to, IBA
- ASB2 (ankyrin repeat and SOCS box containing 2): contributes to, IEA
- BRCA1 (BRCA1 DNA repair associated): enables, IEA; ISS
- FBXO2 (F-box protein 2): contributes to, IBA | enables, IEA
- FBXO44 (F-box protein 44): contributes to, IBA | enables, IEA
- FBXO6 (F-box protein 6): contributes to, IBA; IEA | enables, IEA
- MDM2 (MDM2 proto-oncogene): enables, IEA; ISS; IBA
- NCCRP1 (NCCRP1, F-box associated domain containing): contributes to, IBA | enables, IEA

Genes annotated directly: enables, IEA; IBA (134):
AMFR, ANAPC11, ANKIB1, AREL1, ARIH1, ARK2C, BARD1, BIRC3, BIRC7, BRAP, CBL, CBLC, CBLL1, DTX1, DTX2, DTX3L, DTX4, FANCL, HECTD1, HECTD2, HECW1, HECW2, HERC2, HERC3, HERC4,
HUWE1, ITCH, KCMF1, LOC102156002, LOC491808, LTN1, MARCHF6, MGRN1, MIB2, MKRN1, MKRN2, MKRN3, MSL2, MYCBP2, MYLIP, NEDD4, NEDD4L, NEURL1, NEURL1B, NEURL3, NHLRC1, NOSIP, PDZRN3, PELI1, PELI2,
PHF7, PPIL2, PRKN, RAG1, RBBP6, RC3H1, RC3H2, RING1, RLIM, RNF10, RNF111, RNF114, RNF125, RNF13, RNF130, RNF14, RNF144A, RNF144B, RNF157, RNF167, RNF181, RNF183, RNF186, RNF19A, RNF2,
RNF20, RNF216, RNF217, RNF220, RNF25, RNF31, RNF4, RNF40, RNF43, RNF5, RNF6, RNF7, RNFT2, SH3RF1, SH3RF2, SH3RF3, SHPRH, SIAH2, SIAH3, SMURF1, SMURF2, STUB1, SYVN1, TMEM129, TOPORS,
TRAIP, TRIM11, TRIM2, TRIM21, TRIM24, TRIM27, TRIM28, TRIM3, TRIM32, TRIM33, TRIM38, TRIM41, TRIM45, TRIM50, TRIM55, TRIM56, TRIM6, TRIM62, TRIM63, TRIM7, TRIM71, TRIP12, UBE3A, UBE3C, UBR1,
UBR2, UBR3, UHRF1, UHRF2, WWP1, ZNF598, ZNRF1, ZNRF2, ZNRF3

Genes annotated directly: enables, IEA (123):
- MARCHF7 (membrane associated ring-CH-type finger 7)
- DCST1 (DC-STAMP domain containing 1)
- TRAF5 (TNF receptor associated factor 5)
- RNF213 (ring finger protein 213)
- MARCHF5 (membrane associated ring-CH-type finger 5)
- PJA1
- MARCHF9 (membrane associated ring-CH-type finger 9)
- RNF41 (ring finger protein 41)
- MARCHF11 (membrane associated ring-CH-type finger 11)
- MARCHF4 (membrane associated ring-CH-type finger 4)
- ZFP91
- UBE4B (ubiquitination factor E4B)
- MUL1
- TRIM25 (tripartite motif containing 25)
- IRF2BP1 (interferon regulatory factor 2 binding protein 1)
- RNF24 (ring finger protein 24)
- MEX3C (mex-3 RNA binding family member C)
- TRAF3 (TNF receptor associated factor 3)
- MARCHF8 (membrane associated ring-CH-type finger 8)
- ARIH2
- UBE4A (ubiquitination factor E4A)
- RAD18
- FBXO27 (F-box protein 27)
- CNOT4 (CCR4-NOT transcription complex subunit 4)
- RNF166 (ring finger protein 166)
- PRPF19 (pre-mRNA processing factor 19)
- RNF180 (ring finger protein 180)
- TRIM23 (tripartite motif containing 23)
- RNF169 (ring finger protein 169)
- TRAF4 (TNF receptor associated factor 4)
- UBE3D
- FBXO40 (F-box protein 40)
- FBXO30 (F-box protein 30)
- XIAP (X-linked inhibitor of apoptosis)
- A0A8I3S780
- RNF44 (ring finger protein 44)
- PIAS4 (protein inhibitor of activated STAT 4)
- TRIM13 (tripartite motif containing 13)
- MID1 (midline 1)
- RPP21 (ribonuclease P/MRP subunit p21)
- MARCHF1 (membrane associated ring-CH-type finger 1)
- RNF139 (ring finger protein 139)
- NSMCE1 (NSE1 homolog, SMC5-SMC6 complex component)
- COP1
- RNF168 (ring finger protein 168)
- LRSAM1 (leucine rich repeat and sterile alpha motif containing 1)
- LOC119867740 (tripartite motif-containing protein 26)
- LNX1 (ligand of numb-protein X 1)
- DZIP3 (DAZ interacting zinc finger protein 3)
- CBLB (Cbl proto-oncogene B)
- RNF149 (ring finger protein 149)
- RNF170 (ring finger protein 170)
- HACE1
- TRAF6 (TNF receptor associated factor 6)
- TTC3 (tetratricopeptide repeat domain 3)
- RNF182 (ring finger protein 182)
- HECTD3
- TRAF2 (TNF receptor associated factor 2)
- CHFR (checkpoint with forkhead and ring finger domains)
- DTX3
- RNF138 (ring finger protein 138)
- TRIM47 (tripartite motif containing 47)
- UBR7
- RNF135 (ring finger protein 135)
- RNFT1 (ring finger protein, transmembrane 1)
- FBXO17 (F-box protein 17)
- MAEA
- PEX10 (peroxisomal biogenesis factor 10)
- TRIM69 (tripartite motif containing 69)
- WWP2
- TRIM65 (tripartite motif containing 65)
- TRIM9 (tripartite motif containing 9)
- RCHY1 (ring finger and CHY zinc finger domain containing 1)
- RMND5B (required for meiotic nuclear division 5 homolog B)
- RNF34 (ring finger protein 34)
- A0A8I3N4V5
- RNF123 (ring finger protein 123)
- A0A8I3NX79
- UBE2D1
- MARCHF3 (membrane associated ring-CH-type finger 3)
- A0A8I3NML0
- MARCHF2 (membrane associated ring-CH-type finger 2)
- RMND5A (required for meiotic nuclear division 5 homolog A)
- JADE2 (jade family PHD finger 2)
- TRAF7 (TNF receptor associated factor 7)
- FBXO4 (F-box protein 4)
- CUL4A (cullin 4A)
- MIB1
- RNF122 (ring finger protein 122)
- TRIM37 (tripartite motif containing 37)
- NHLRC3 (NHL repeat containing 3)
- PEX2 (peroxisomal biogenesis factor 2)
- MARCHF10 (membrane associated ring-CH-type finger 10)
- RNF19B (ring finger protein 19B)
- UBE2D2
- RNF38 (ring finger protein 38)
- E4F1 (E4F transcription factor 1)
- RNF146 (ring finger protein 146)
- TRIM8 (tripartite motif containing 8)
- RFWD3 (ring finger and WD repeat domain 3)
- ZSWIM2 (zinc finger SWIM-type containing 2)
- UBR5
- RNF112 (ring finger protein 112)
- RNF212B (ring finger protein 212B)
- LOC102153893 (RING finger protein 224-like)
- PELI3
- HDAC6 (histone deacetylase 6)
- RAD54L2 (RAD54 like 2)
- UBE3B
- TRIM36 (tripartite motif containing 36)
- ZNFX1 (zinc finger NFX1-type containing 1)
- PJA2
- HERC1
- TRAF3IP2 (TRAF3 interacting protein 2)
- WDR24 (WD repeat domain 24)
- SIAH1
- WSB1 (WD repeat and SOCS box containing 1)
- CCNB1IP1 (cyclin B1 interacting protein 1)
- TRIM72 (tripartite motif containing 72)
- TRIM35 (tripartite motif containing 35)
- HLTF (helicase like transcription factor)
- NFX1 (nuclear transcription factor, X-box binding 1)
- A0A8I3NBN9

Genes annotated directly: enables, IBA (23):
- TRIML1 (tripartite motif family like 1)
- C10orf90
- TRIML2 (tripartite motif family like 2)
- TRIM54 (tripartite motif containing 54)
- LOC608075 (tripartite motif-containing protein 43-like)
- RFPL4A (ret finger protein like 4A)
- TRIM77
- LOC485143 (tripartite motif-containing protein 64)
- LOC119864875 (tripartite motif-containing protein 43-like)
- BSPRY (B-box and SPRY domain containing)
- MEFV (MEFV innate immunity regulator, pyrin)
- TRIM58 (tripartite motif containing 58)
- A0A8I3PU14
- RFPL4B (ret finger protein like 4B)
- TRIM52 (tripartite motif containing 52)
- RNF215 (ring finger protein 215)
- SHARPIN (SHANK associated RH domain interactor)
- RNF151 (ring finger protein 151)
- TRIM68 (tripartite motif containing 68)
- A0A8I3S0P7
- LOC119868827
- TRIM44 (tripartite motif containing 44)
- TRIM4 (tripartite motif containing 4)

Genes annotated directly: enables, IBA; IEA (25):
- A0A8I3PSF2
- BFAR (bifunctional apoptosis regulator)
- BIRC2 (baculoviral IAP repeat containing 2)
- HERC5
- HERC6
- LONRF1 (LON peptidase N-terminal domain and ring finger 1)
- LONRF2 (LON peptidase N-terminal domain and ring finger 2)
- LONRF3 (LON peptidase N-terminal domain and ring finger 3)
- NEURL2
- NEURL4
- RNF11 (ring finger protein 11)
- RNF121 (ring finger protein 121)
- RNF128 (ring finger protein 128)
- RNF145 (ring finger protein 145)
- RNF175 (ring finger protein 175)
- RNF208 (ring finger protein 208)
- RNF223 (ring finger protein 223)
- RNF225 (ring finger protein 225)
- RNF227 (ring finger protein 227)
- RNF39 (ring finger protein 39)
- TOPORSL (topoisomerase I binding, arginine and serine rich like)
- TRIM10 (tripartite motif containing 10)
- TRIM22 (tripartite motif containing 22)
- TRIM59 (tripartite motif containing 59)
- UBR4

Further genes annotated to more specific terms (1):
UBE2K

GO term: ubiquitin protein ligase activity
Catalysis of the transfer of ubiquitin to a substrate protein via the reaction X-ubiquitin + S = X + S-ubiquitin, where X is either an E2 or E3 enzyme, the X-ubiquitin linkage is a thioester bond, and the S-ubiquitin linkage is an amide bond: an isopeptide bond between the C-terminal glycine of ubiquitin and the epsilon-amino group of lysine residues in the substrate or, in the linear extension of ubiquitin chains, a peptide bond the between the C-terminal glycine and N-terminal methionine of ubiquitin residues.
Identifier: GO:0061630
Synonyms: protein ubiquitination activity; ubiquitin ligase activity
Parent terms: is a ubiquitin-protein transferase activity; is a ubiquitin-like protein ligase activity
Child terms with annotated genes: ubiquitin-ubiquitin ligase activity (11); histone ubiquitin ligase activity (9)
